# protein-lipid complex

Organism: Homo sapiens
Source: Harmonizome dataset COMPARTMENTS Text-mining Protein Localization Evidence Scores
Set type: cellular component
Association: protein-cellular component associations from automated text-mining of biomedical literature
Measurement: association by text-mining

A macromolecular complex containing separate protein and lipid molecules. Separate in this context means not covalently bound to each other. (Gene Ontology, GO_0032994)

Genes (734):
APOB, LPA, APOE, APOA1, COG2, LPL, CRP, INS, LDLR, CETP, APOA2, LCAT, PON1, APOC3, SCARB1, OLR1, ALB, HMGCR, ABCA1, SCARB2, CD36, PCSK9, MTTP, PLA2G7, LEP,
PLTP, LIPC, ACE, CYP7A1, VCAM1, MYDGF, SHBG, SOD2, APOC2, ICAM1, GOT2, SERPINE1, APOA5, IL6, CCL2, ABCG1, GOT1, NOS3, SELE, PPARG, TGM4, CHD1L, PLG, VWF, PLA2G1B,
GPX1, GPX5, GPX4, VLDLR, APOH, TNF, LIPG, USF1, APOC1, PON2, SREBF2, APOA4, RETN, MPO, GGT1, HBA2, SCARF1, PPARA, HBA1, CAT, F7, PON3, SREBF1, PLAT, IGF1,
CEL, CSN1S1, TF, ABCG5, ALPL, ABCG8, ALPG, ALPP, COG1, SELP, SOAT1, ANGPTL3, FASN, F3, NPC1L1, APOM, PNLIP, SPINK5, APOF, FDFT1, SERPINC1, GPIHBP1, SAA1, PLGLB1, NPC1,
DLL1, APOD, RBP4, NAMPT, SULT2A1, IL1B, FABP2, MMP9, KDR, GCG, F2, CXCL16, FTH1, TFPI, HMGA2, SCD, F8, HPR, CP, PCDH8, FTL, PTH, DGAT1, DGAT2, LRP8,
HP, ELANE, POMC, HCAR2, NR1H3, CDH5, CD4, EDN1, ETV3, CD40LG, PROM1, DECR1, PSRC1, CYP27A1, MYLIP, PIK3C2A, LIPE, MTHFR, AKT1, LRP2, PLA2G10, REN, SDC2, CELSR2, GHRL,
SORT1, SOAT2, KNG1, FN1, TLR4, CST3, CD34, GGT2P, ANGPTL4, GSR, LRP5, CXCL8, PCLAF, CES1, FBXL20, SAR1B, FADS1, PLA2G2A, SERPINA12, TTR, GIP, NR1H4, THBD, LDLRAP1, FABP4,
CD68, TGFA, APOL1, TTPA, ESR1, MSR1, SLCO1B1, LEPR, BGN, TGFB1, VEGFA, PEMT, AHSG, MMP2, IRF6, PCSK7, LTF, SAA2, FADS2, GET4, PROS1, CD79A, IFNL3, PNPLA3, FLT1,
HMOX1, LRP6, TXNL4B, RARRES2, INSR, PTAFR, PTGS2, JUN, TRIB1, LRP1B, PLIN2, IL10, BGLAP, FGF21, PPBP, PGF, APOC4, CYBA, MANF, APOBR, KIF6, LOX, CAV1, ARL6IP5, CASP3,
ESAM, PF4, ITGAM, SOD3, CXCR6, HMGCS1, MLXIPL, CADM1, CCR2, HMGA1, GLP1R, BCHE, NAT10, SMPD1, HSPD1, CSF2, IL18, MBTPS1, CXCL14, MGAM, FGF2, TLR2, ADRB3, LBP, ANXA5,
COASY, UBAP1, ACLY, ADIPOQ, PPP1R3B, G6PD, FTO, PER2, CILP2, TSPO, MLX, CD44, CMA1, IRS1, ACAT1, CD40, PRL, SORL1, AGER, PCYOX1, PER1, MIF, CBY3, DPP4, LIPA,
UTS2, STAB1, PPIG, ACSS2, CIDEB, B3GALT4, PYY, STARD8, IGFBP3, IL1A, CTSC, SQLE, NPC2, C3, FBL, DUOX2, GSTA1, MMP1, PLAU, GSTA3, FADS3, GSTA2, GSTA4, CCT4, RXFP1,
CLU, DUOX1, TIE1, SCAP, FGF1, GALNT2, NOX4, VCAN, FLAD1, MCAM, CTSD, F12, MGP, PBX4, ELOVL2, CABIN1, BLOC1S4, TNFRSF11B, PPARD, VAT1, TIMP1, SERPINF2, MAPK3, CYP2C9, PLA2G2D,
ELP1, AGT, KLK3, IGLV3-10, IGLV3-9, CYP51A1, SLC10A2, ACP3, CLPS, THADA, TTC39B, TFRC, PDGFB, ABCB4, SIRT1, CXCL12, PLA2G12B, CDH13, AADAC, ALLC, OR2H2, RXFP2, MVK, GNRH1, IGLV5-48,
CYP3A4, F9, DCN, PNPLA2, TGM5, IGLV1-47, SCP2, OR10K2, ITGA2B, F5, HMGCS2, STAR, TTC34, SUGP1, HPX, ITLN1, DNAH8, SERPINA6, ZPR1, ZNF664, AMY2A, LPIN1, LPIN2, FGD1, ADRB2,
SRY, HDLBP, ALOX15, FCGR1A, CUBN, CPT1A, CYGB, MAPK8, STAB2, ABCA7, PTGIR, PLIN1, MPIG6B, STX8, SPTLC3, FOXO1, BAX, LCA10, NUTM1, PTPN1, FGF19, GLB1, SOST, PLA2G2E, ZDHHC23,
CES3, GPR135, GPR85, CFD, CD86, TNNT2, SMPD2, SERPINA7, IL2, SRC, ACACA, ALOX5, CPB2, CD163, PDZK1, SLC27A1, ABCB11, INSIG2, RELN, SPTLC1, SDC1, HSPA4, PRODH, MMP14, IRS2,
OSBP, ABCG4, CD81, LSR, FOXP3, CNR1, LTB4R, SEMA6C, B4GALNT2, GPANK1, ICAM2, DHCR7, ELOVL6, INSL3, SAA4, GCK, NFKBIA, TPO, HBEGF, ESR2, INSIG1, GPX3, CBY1, FBLL1, PCTP,
TIMP2, APOO, CBS, C5AR2, PRSS30P, IL4, HNF1A, LYZ, OR4F29, TRIM37, THBS1, EGR1, BTN2A1, SST, NOVA2, SPTLC2, LYVE1, SLC27A4, DAB2, SRR, MMP3, IGLV9-49, MAPK14, ASRGL1, CTSS,
PLEK, SRFBP1, FBLIM1, BPI, ADIPOR1, CFH, TNFRSF1B, FOS, LYPLAL1, EDNRA, MB, NOS2, C5AR1, SPTY2D1, TAS2R50, PRELID2, ZNF343, TBL2, GPBAR1, PPAN, S100A8, SELL, MTNR1B, CSF1R, AAAS,
DYNLL1, KLF2, AFP, LYPLA1, CXCR2, GAPDH, SLC67A1, ADIPOR2, GSTT4, IGFBP1, MAPK8IP1, LMF1, APCS, LSS, CHL1, NAAA, GSTT1, HNF4A, CHI3L1, TP53, MMP12, PER3, GPR25, FAM174A, CFAP44,
MAMSTR, MYBPHL, GC, G6PC1, SPP1, ITGB3, SP1, CCL3, IGLV2-14, ABCB1, PRRC2A, ATR, CXCL10, HSD11B1, PLA2G4A, ADH1B, ARHGAP4, DR1, MLN, ABCA2, ATP1A1, GLT8D2, SEBOX, PLAAT5, ITGA4,
SERPINA1, HSD3B1, LGALS1, P4HB, CUTA, MAPK9, SDR39U1, FHL1, OCLN, GPR171, NAXE, CYP11B2, NPY, PLEKHA5, ASGR2, RTL4, ASGR1, JPH3, UCP2, HAMP, NR0B2, HLCS, CSH1, LST1, IL31RA,
CCDC92, ARL8A, ACTG1, NPPA, TCHH, AKR1B1, GPR83, LPIN3, JAK2, OSBPL11, PDGFC, IAPP, CTSB, TG, MAP9, DNAH10, UGT2B4, NDST1, SH3GL2, PCSK5, DNM3, A1CF, DNM1, DNM1L, CD5,
TMT1B, SULF2, ENPP7, LRP10, TM6SF2, F10, STAP2, CROT, ADH7, LRRK2, ACACB, ADH5, ADSL, TSC22D4, PXDN, VAMP7, CER1, CSTB, ZNHIT1, AMPH, RBP1, YRDC, COX5A, SACK1H, DAND5,
PRKAA1, DHRS7, BHMT, ACSL1, ACSL3, TNFSF14, ARFRP1, REPIN1, RBP2, OSBPL8, FRMD5, PSAT1, COBLL1, JMJD1C, ELOVL5, SLC35B2, TSKU, ARL5A, WRAP73, SNTB1, SLC27A6, ALPI, RBP5, ARL1, PCOLCE2,
BTNL2, INSM2, GML, SLC43A2, HDX, PRKCD, GOSR1, SEC23IP, WFDC2, CALCOCO2, DLX3, BET1, FBXO44, NAALAD2, DMBX1, IGBP1, C4BPA, GMPR, TIAL1, SBF2, PCCB, C1GALT1, SEC24B, LAMTOR3, TMPRSS15,
MBOAT7, JTB, HS6ST1, HIBADH, DHX40, PHEX, ERN2, KLHL12, ZNF202, TCF7L2, CCK, HES6, SPAG11A, TRIM47, MSRA, MALL, MXD4, RIPOR2, MACO1, LDHD, ACAT2, HTR3B, MIR146A, SPAG11B, SEC13,
CLEC3B, CITED2, PAPPA, MTR, STAP1, SP6, LRAT, CYP2C19, GHSR, SLC35E2B, PLA2G2F, GYS1, LY6D, ANOS1, SLC27A3, SLC27A5, NDP, MMP28, CYP21A2, MIB2, APC2, PLA2G5, LEF1, C1QTNF9, ZKSCAN1,
IGLV1-50, C4B, CCL13, TNFRSF14, CMC2, CSGALNACT2, DDIT4L, CARTPT, M6PR
